microRNA set: IPCEF1
Species: Homo sapiens
Database: miEAA, NPInter mature

microRNAs (1):
- hsa-miR-10b-3p
